Organism: Homo sapiens
Source: ChIP-Atlas target genes
Method: ChIP-seq peaks within 5 kb of the transcription start site, averaged over public experiments; at most 1,000 genes are listed

Genes ranked by mean peak score (900):
RPS14, NEDD4, SCIMP, SLC45A4, NPAS4, EHBP1, BIRC7, HEXIM1, TXNRD1, DNPEP, KLRC2, MTRNR2L1, KYNU, GRK6, SPINK1, CARD16, PLAU, PPFIBP2, ALDH3B1, P4HB, BMAL1, ZNF766, RPN2, MROH8, DPH1,
FAM53C, CDC25C, ECHDC1, DHX8, COL23A1, TEPSIN, NDUFAF8, TFPI, NR1D2, NKIRAS1, ATP2A3, ADAMTS16, UGT2B28, DUX4, NDRG1, CITED4, TRIB1, PTP4A1, FRG2C, WDR74, ASCC2, RHOH, TMEM107, ARID4A, TNFSF15,
KDM5B, UGT2B11, RNF44, CDHR2, ZNF367, PGP, BRICD5, SYNPO, SRI, CTSF, DNAJB4, AP3M2, TYW2, TCF4, DOLPP1, DHX40, DNAJB2, NFILZ, ANKRD40, PTPRM, IKBIP, APAF1, TRAFD1, FRAT1, SIRT4,
SLC25A45, FRMD8, TFAP4, AKR1E2, PTPN6, C12orf57, RHNO1, FOXM1, NADK2, LTA4H, LINC02902, ARID5B, MAT2B, NKAP, SINHCAF, LTBP4, DDI1, STAP2, MPND, CFLAR, ERBB2, MYADM, UGT2B10, JPT1, ARHGAP35,
SLC39A10, MCM7, AP4M1, PTAR1, CBLL1, S100P, BAHCC1, FRAT2, EXOC6, MIDEAS, CYB561, VPS29, RAD9B, TEX55, IGSF11, GFOD1, GTPBP6, NR1H3, CTF1, BCL7C, ACP2, CNOT1, CBX8, WEE1, MAMDC2,
TES, DUSP1, CTDSP2, MTMR14, STK25, ZFX, FAM107B, TIPARP, SYNJ2, TRMO, ZCCHC7, SUMO2, SEH1L, TRPV4, STOM, CDK12, EGR1, XKR7, OTUD1, BFSP1, SLC25A36, IQSEC3, ZFYVE27, IFNL2, CTDSPL2,
SNF8, PDE4A, MUC12, ISG20, OPLAH, TSLIG1, RBBP4, CPD, UBALD2, CAPN9, AGT, STK35, CWC25, ZBED1, SDR16C5, DHRSX, CSGALNACT1, PSME4, ACYP2, KPNB1, FRG2, WDR45, CREBRF, SENP8, KRAS,
DUSP10, PCBP1, NIBAN2, MESP2, TTI2, PRAF2, CDIP1, BHLHE40, SQSTM1, FGL1, TMED1, PPM1D, DIO2, RNF24, SPAAR, NXPH2, PLEKHM3, AMBP, CDK5RAP3, ING3, CCR7, GABARAPL1, AVPI1, RPS16, BAX,
TBL1X, HES4, RPH3AL, CPLX2, TMEM200C, WDR90, ARHGDIA, ITGBL1, TDRKH, MITF, SEC24C, GAA, ZNF280D, ZNF628, L3HYPDH, JKAMP, CCNE1, AKR1C4, FOCAD, RALGDS, YPEL3, TBX6, DNAJC11, PIK3IP1, NR4A2,
ATL3, UBC, ADNP, CREBL2, FOXJ3, CDK17, SCRIB, HTR5A, TMEM185B, SMAD3, SECISBP2, PHF23, SLC33A2, GPT, DVL2, CLDN7, SRRM2, ABCA1, RPS11, UGT1A1, PTTG1IP, PIM1, ZNF585B, BBC3, NNMT,
CASC3, SIK3, RXRA, PPP2R5E, NFE2L2, HNF4A, SLC39A3, ABHD3, POLDIP3, MAPT, INSM2, IKBKG, G6PD, POLG2, KLHL4, HMGCS1, SCN9A, DUSP14, MPDU1, LOC100996842, CD68, XPO7, NDUFAB1, KHSRP, TRMT61A,
CD109, SNRPB2, MTUS1, CXCL2, BCAS3, PACSIN3, CTSS, NFIX, NDUFAF6, CCNE2, LAMA3, HTATSF1, MICAL2, KLRC3, SRRM3, UBE3C, NEDD4L, NAA16, MTRF1, POLR2M, PLD3, ERLEC1, C19orf47, ASB3, OR4K2,
CCDC91, ETS2, CD55, VNN3P, TM2D2, CCNJL, ADAM9, RAB4A, ST6GALNAC1, RPL31, ISG15, CASP10, AGRN, SPTSSA, PIH1D1, ALDH16A1, SLC7A5, RRP1B, LEP, HSF2BP, ETFA, AKT2, TOM1L2, S100A10, PPP5D1P,
DRC3, CALM3, MARCHF8, MAP3K20, UBL7, MARCHF10, USP17L5, USP17L30, USP17L29, USP17L28, USP17L27, USP17L26, USP17L25, USP17L24, RPS5, TRAM1, C5orf15, RNF130, ARIH1, SFT2D2, KCNJ15, CCDC28A, POLD4, FAM13A, FAM114A1,
EZR, EAPP, PPP1R27, MCRIP1, FIBP, EFR3A, CTSW, SCRN3, PPP3CC, CIRSR, TRIM44, MAP1LC3B, LCLAT1, FBXO31, PPP1R12B, CCDC124, MFSD6, ULK1, SLC44A1, TMEM190, LRRC37A3, IL11, RHOBTB2, CCN1, TRIM34,
RAMAC, NQO2, H2BC4, H2AC6, ALG10B, UGT1A5, RBL1, C10orf90, MUC2, TBC1D15, PHF3, KDM5C, PLEKHH3, PCNP, CNTNAP1, CCR10, XKR9, RAD9A, LACTB2, HNRNPF, TBCB, POLR2I, OVOL3, RAB37, HACL1,
FIS1, DHCR24, DDIT4, BTD, ARHGAP21, GJA1, CAMLG, TPRG1L, NHLRC1, MATN3, HIBADH, GSTA4, MTHFS, KIF2A, ITPRIP, CSF3R, TANK, SERPIND1, PTPRH, PDE4D, ZXDB, ZNF579, PRKAR1B, NRL, EFNA1,
DCAF11, ABCA3, UTP11, PIWIL2, NFE2L1, AKAP10, RPL13A, RBM17, MAML3, VPS33A, TXNIP, KCNC3, FOXK1, ANP32B, USHBP1, UBE2H, SRSF7, SIGLEC10, SH3BP4, BABAM1, ASNSD1, ASDURF, AMBRA1, ZER1, UHRF2,
UBE2Q1, SMCHD1, AP2A2, MTRNR2L8, GPRC5A, UCKL1, SLC9D1, PON2, PLCE1, GET4, EXO1, DCUN1D2, ZFAND5, SERPINE1, COPS6, TM4SF20, SNRPA, NOC3L, ACTMAP, TRIM55, RNF32, RDH5, PLA2G1B, ITGA7, HM13,
BLOC1S1, APP, ZNF529, KAT5, DNMT3A, DNA2, ZNF473, ZBTB10, VRK3, SRP19, LUC7L3, CYP2C18, C11orf86, ZNF875, HYLS1, EIF2AK1, UBE2D2, HLTF, EOLA1, ZBTB5, TSC1, NIPA1, MRPL45, GFI1B, FAM24A,
C1orf74, SRRT, ALG1, TSBP1, PLEKHH2, NEMP1, SMC1B, RRP15, RIBC2, MAZ, CHGB, ZP3, SERTAD1, PTPRS, MATN1, JMY, NR1D1, NOP14, RMP64, NAPEPLD, MEF2D, GRK4, CCL20, TSEN54, RIOK2,
KRT3, FCRLA, CASKIN2, CALD1, ZNF497, ZNF331, SREBF1, PMS2, FOS, AIMP2, SUPV3L1, SLC3A1, RNF212, ERCC1, DUSP11, CCDC137, C2orf78, ATP5F1E, PPIA, MEIOB, GTF3C3, KCNJ6, DDI2, TSPAN3, STAT3,
SPAG9, RPTOR, RNF220, RBBP5, NARF, LDHA, C10orf88, TRPM7, NUF2, EIF1, CCDC200, SLC35F3, PFKP, PEDS1-UBE2V1, PEDS1, LOC389831, IER3, FLVCR1, FLOT1, E2F6, AXL, SNX12, MRPL27, KDM3A, GRWD1,
FTH1, EME1, TSFM, TMEM167B, SUPT16H, DEPTOR, COA6, CEP68, NME1-NME2, NME1, ETV5, USP17L22, USP17L20, SLC36A4, OPN3, CHML, ZNF783, SHOC1, RNF227, KLHL5, ZNF598, POLE4, DDX1, ZNF250, USP17L21,
USP17L18, USP17L12, USP17L11, SERINC3, RAB27B, PLD1, GTF3C2, FHIP2A, ZBTB20, VEGFC, UNG, TTLL6, PLEKHG2, PIP4P1, PCBD2, MIS12, LARP1, DERL2, CABIN1, ALKBH2, POGK, NFX1, JAK1, DYNC2I2, ZNF350,
CRADD, CDKL4, CCDC97, TMEM132A, TCP11L2, SRSF6, POLG, MED25, FUZ, SUMO3, PUF60, KLHL41, DRG2, AKR1B10, SNX19, PPP6R1, KAT6A, GPD2, GBA1, ALDH3A1, SYP, RPIA, NKX1-1, LOC102724265, KIZ,
CYP4F11, CCNI, ZBTB35, ZC3H6, PBX3, PARG, KLHDC2, ITLN2, CMSS1, IFT38, C16orf90, ING4, CITED2, C1S, SKA2, PRR11, PGGT1B, ZNF740, WDR36, WBP1, SMARCD2, SETD5, PEMT, INO80B, CSAD,
SPOP, SAE1, CCDC88C, SSBP1, RBM42, NAA25, MVK, PFDN4, GTF3C6, ALKBH3, WIPI2, VPS16, SFSWAP, PCED1A, UBAP2, ATOSA, DSTN, CYB5R4, ARHGEF18, TMEM184A, SLC27A4, SHC2, RNF213, RHBDD1, RCCD1,
B3GAT3, ZNF574, VASP, SMIM2, SAV1, RGPD2, RGPD1, PIGW, MYO19, MLH3, ISCA1, HDAC4, CALM2, AATF, TOMM40, SETSIP, LSM14A, LOC102724652, CRYAA, COQ8A, BTBD8, TMC5, SYF2, PPIH, ZC3H10,
SLC25A16, RPL41, PSMD7, NOP53, MBTPS2, FOXK2, ZNF335, WDR97, TK2, PTPN2, MAF1, GAREM2, CKLF-CMTM1, CKLF, BRD3, SCAF1, RRAS, CTDSP1, ZBTB45, PNPO, KRABD2, KDM4C, EIF5A2, C15orf61, AP3S2,
SLC36A1, PIGL, NCOR1, COMMD4, YTHDC1, TBC1D17, SDK1, JUNB, CNTRL, C5, BTG1, AKT1S1, PLCB4, PAXBP1, ODC1, MPHOSPH10, MCEE, ATP9B, VDAC2, SMDT1, ITFG2, CASTOR2, ZNF296, SUGP2, HIRIP3,
GEMIN7, ARMC6, ZNF518A, XRN2, GKN1, FASN, FAM187A, EFTUD2, CIPC, DNAAF19, AIP, RAB10, GOLGA6L7, VPS53, TFPT, SLC25A6, PRPF31, PC, FBXL5, EIF3B, DDX50, MSL2, CLPB, CD38, PGBDF,
ZNF181, RBM28, PLEKHF2, PDE7A, PDAP1, IDH3B, BUD31, BANP, WDR62, THAP8, NUMBL, ZRANB1, SNX22, DLL3, BET1, TNFAIP1, STARD10, MT2A, IFT20, HENMT1, CRCT1, CHD4, UBE2S, TMEM258, S100A2,
RANBP2, JUN, FEN1, CDK5RAP2, ANXA8L1, TEDC1, STX4, SNRPE, PSMC4, CRIP1, CERK, ARL2BP, SNX15, RTL10, PTP4A2, MRPS23, GNB1L, BMS1, TIMM50, NUP205, TRIP4, SLC24A1, PAQR4, MUC1, LEKR1,
KREMEN2, INTS14, VMO1, RABEP1, LOC100287896, LIPT2, KDM2A, GLTPD2, CHD1, UBE2B, CDKL3, C19orf12, ZCWPW1, MEPCE, POLR3E, ENO1, STRN, CCZ1B, ZNF428, UCK1, EIF1AD, BANF1, POLR2J3, ZNF48, SNAPC5,
SEPTIN1, NPW, MYL11, FTL, PTP4A3, PLLP, FNBP4, LPCAT4, C16orf46, ANGEL1, KCNMA1, PLD6, SBK3, KNL1, RPP38, NUDCD3, NANP, KLHL35, RPL37, RIF1, FAM227B, FAAP20, DTWD1, CDKN1A, TWIST1

Factor: FOXF2 (forkhead box F2)
